Relations of Homo sapiens TNRC6A in curated interaction databases, through Pathway Commons

TNRC6A interacts with ABRAXAS2 (BioGRID) [PMID 29395067]; ACTR3 (BioGRID) [PMID 34079125]; AFDN (BioGRID) [PMID 34079125]; AFF4 (BioGRID) [PMID 28813667]; AGO1 (IntAct/DIP/BioGRID) [PMID 19324964, 19383768, 19470757, 19716330, 22484317, 24778252 and 4 more]; AGO2 (IntAct/DIP/BioGRID) [PMID 17938239, 19324964, 19383768, 19470757, 19716330, 21840310 and 9 more]; AGO3 (IntAct/BioGRID) [PMID 19324964, 19383768, 19470757, 24778252, 26496610, 28683311 and 2 more]; AGO4 (IntAct/BioGRID) [PMID 19167051, 19324964, 19383768, 29395067, 33961781]; AHCY (IntAct) [PMID 28877994]; AHNAK2 (BioGRID) [PMID 28813667]; AK4 (BioGRID) [PMID 33961781]; AKAP1 (BioGRID) [PMID 34079125]; ALG13 (BioGRID) [PMID 29395067]; AMOT (BioGRID) [PMID 34079125]; ANAPC1 (BioGRID) [PMID 28813667]; ANAPC2 (BioGRID) [PMID 34079125]; ANAPC4 (BioGRID) [PMID 28813667]; ANAPC5 (BioGRID) [PMID 28813667]; ANAPC7 (BioGRID) [PMID 28813667]; ANKHD1 (BioGRID) [PMID 29395067]; ANKRD17 (BioGRID) [PMID 29395067]; AP2A1 (BioGRID) [PMID 29395067]; AP2A2 (BioGRID) [PMID 29395067]; AP2B1 (BioGRID) [PMID 29395067, 34079125]; AP2M1 (BioGRID) [PMID 29395067].
TNRC6A interacts with ARID1A (BioGRID) [PMID 28813667]; ARIH2 (BioGRID) [PMID 31253590]; ARL16 (BioGRID) [PMID 35844135]; ARMC5 (BioGRID) [PMID 35687106]; ASH2L (BioGRID) [PMID 28813667]; ATF2 (BIND) [PMID 15546613]; ATG16L1 (BioGRID) [PMID 37689310]; BICD1 (BioGRID) [PMID 28718761]; BICD2 (BioGRID) [PMID 28718761]; BMI1 (IntAct) [PMID 34316702]; BRCA1 (BioGRID) [PMID 26831064]; BTG3 (BioGRID) [PMID 29395067]; BTRC (BioGRID) [PMID 25900982]; CCAR2 (BioGRID) [PMID 28813667]; CCNF (BioGRID) [PMID 36114006]; CDC16 (BioGRID) [PMID 28813667]; CDC23 (BioGRID) [PMID 28813667]; CDC27 (BioGRID) [PMID 28813667]; CDK5RAP3 (BioGRID) [PMID 28813667]; CELF1 (BioGRID) [PMID 29395067]; CENPJ (IntAct/BioGRID) [PMID 26638075]; CEP135 (IntAct/BioGRID) [PMID 26638075, 29395067, 34079125]; CEP152 (IntAct/BioGRID) [PMID 26638075, 29395067]; CEP192 (BioGRID) [PMID 29395067]; CEP250 (BioGRID) [PMID 23443559].
TNRC6A interacts with CEP85 (BioGRID) [PMID 29395067]; CFTR (IntAct) [PMID 36012204]; CLP1 (BioGRID) [PMID 28813667]; CLTA (BioGRID) [PMID 34079125]; CLTB (IntAct/BioGRID) [PMID 26496610]; CLTC (IntAct/BioGRID) [PMID 26496610]; CNOT1 (IntAct/BioGRID) [PMID 21981923, 21984185, 23172285, 24768540, 28813667, 29395067]; CNOT10 (BioGRID) [PMID 21984185, 28813667, 29395067]; CNOT11 (BioGRID) [PMID 28813667, 29395067]; CNOT2 (IntAct/BioGRID) [PMID 21981923, 29395067]; CNOT3 (BioGRID) [PMID 21981923, 21984185, 28813667, 29395067]; CNOT4 (BioGRID) [PMID 29395067]; CNOT6 (IntAct/BioGRID) [PMID 21981923, 29395067]; CNOT6L (IntAct/BioGRID) [PMID 21981923, 21984185, 29395067]; CNOT7 (IntAct/BioGRID) [PMID 21981923, 21984185, 28813667, 29395067]; CNOT8 (IntAct/BioGRID) [PMID 21981923, 29395067]; CNOT9 (IntAct/BioGRID) [PMID 24768540, 28683311, 28813667, 29395067]; CNTRL (IntAct/BioGRID) [PMID 26638075]; CNTROB (IntAct/BioGRID) [PMID 26638075, 29395067]; CPEB1 (IntAct/BioGRID) [PMID 35140242]; CPEB4 (BioGRID) [PMID 29395067]; CPSF7 (BioGRID) [PMID 28813667]; CPVL (BioGRID) [PMID 29395067]; CTNND1 (IntAct) [PMID 28877994]; CTTN (IntAct) [PMID 28877994].
TNRC6A interacts with CUL3 (IntAct/BioGRID) [PMID 21145461]; CYLD (BioGRID) [PMID 29395067]; DAZL (BioGRID) [PMID 29395067]; DCAF4 (BioGRID) [PMID 37689310]; DCP1A (BioGRID) [PMID 29395067]; DCP1B (BioGRID) [PMID 29395067]; DCP2 (BioGRID) [PMID 29395067]; DDX6 (IntAct/BioGRID) [PMID 23535175, 28683311]; DET1 (BioGRID) [PMID 37689310]; DICER1 (DIP) [PMID 22484317]; DLG5 (BioGRID) [PMID 29395067]; DMRTB1 (BioGRID) [PMID 34133714]; DTX2 (BioGRID) [PMID 35198878]; DZIP3 (BioGRID) [PMID 29395067]; E2F4 (BIND) [PMID 11799067, 15525513, 15782160]; EDC3 (BioGRID) [PMID 29395067]; EDC4 (BioGRID) [PMID 29395067]; EDRF1 (BioGRID) [PMID 29395067]; EIF2AK4 (BioGRID) [PMID 28813667]; EIF4E2 (BioGRID) [PMID 29395067]; EIF4ENIF1 (BioGRID) [PMID 29395067]; EMD (BioGRID) [PMID 34079125]; ESR1 (BIND/IntAct/BioGRID) [PMID 15345050, 31527615]; ESR2 (BioGRID) [PMID 29509190]; EYA2 (IntAct/BioGRID) [PMID 27880917].
TNRC6A interacts with EZH2 (BioGRID) [PMID 27634302]; FAM120C (BioGRID) [PMID 29395067]; FAM184A (BioGRID) [PMID 29395067]; FAM193A (BioGRID) [PMID 29395067]; FANCM (IntAct/BioGRID) [PMID 26496610]; FBF1 (BioGRID) [PMID 29395067]; FKBP9 (BioGRID) [PMID 33961781]; FUBP3 (BioGRID) [PMID 29395067]; GARRE1 (BioGRID) [PMID 29395067]; GATAD2A (BioGRID) [PMID 28813667]; GFAP (BioGRID) [PMID 34079125]; GIGYF1 (BioGRID) [PMID 29395067]; GIGYF2 (BioGRID) [PMID 29395067]; GLDC (BioGRID) [PMID 34244482]; GLI3 (IntAct/BioGRID) [PMID 35140242]; GNB2 (BioGRID) [PMID 37689310]; GPBP1 (BioGRID) [PMID 29395067]; GPBP1L1 (BioGRID) [PMID 29395067]; GSK3A (BioGRID) [PMID 36779422]; GSK3B (BioGRID) [PMID 36779422]; GTSE1 (IntAct/BioGRID) [PMID 26496610]; H2BC20P (IntAct/BioGRID) [PMID 30021884]; H3-4 (BIND/BioGRID) [PMID 16025112, 28813667]; HDAC1 (BioGRID) [PMID 34709266]; HDLBP (BioGRID) [PMID 36244648].
TNRC6A interacts with HELZ (BioGRID) [PMID 29395067]; HROB (BioGRID) [PMID 32528060]; IKBKG (IntAct/BioGRID) [PMID 30561431]; IMPDH2 (BioGRID) [PMID 34079125]; ISX (IntAct/BioGRID) [PMID 35140242]; ITGB4 (IntAct/BioGRID) [PMID 26496610]; ITSN2 (BioGRID) [PMID 29395067]; JUN (BIND) [PMID 15546613]; KANK2 (BioGRID) [PMID 29395067]; KCNK3 (IntAct) [PMID 36012204]; KDM1A (BioGRID) [PMID 34079125, 34709266]; KIAA2013 (IntAct/BioGRID) [PMID 26496610]; KIF14 (BioGRID) [PMID 31586073]; KIF1C (IntAct) [PMID 36931259]; KIF20A (BioGRID) [PMID 31586073]; KIZ (BioGRID) [PMID 29395067]; KLHL15 (BioGRID) [PMID 29395067]; KMT2B (BioGRID) [PMID 28813667]; KMT2C (BioGRID) [PMID 28813667]; KRT18 (BioGRID) [PMID 34079125]; KRT19 (BioGRID) [PMID 34079125]; KRT8 (BioGRID) [PMID 34079125]; LATS1 (BioGRID) [PMID 34079125]; LIMD1 (IntAct) [PMID 28683311]; LZTS2 (BioGRID) [PMID 29395067].
TNRC6A interacts with MARF1 (BioGRID) [PMID 29395067]; MDC1 (BioGRID) [PMID 28813667]; MED1 (BioGRID) [PMID 28813667]; MED12 (BioGRID) [PMID 28813667]; MED13 (BioGRID) [PMID 28813667]; MED14 (BioGRID) [PMID 28813667]; MED17 (BioGRID) [PMID 28813667]; MED23 (BioGRID) [PMID 28813667]; MED27 (BioGRID) [PMID 28813667]; MED4 (BioGRID) [PMID 28813667]; MED6 (BioGRID) [PMID 28813667]; MEX3B (BioGRID) [PMID 29395067]; MIB1 (BioGRID) [PMID 29395067, 31462741]; MIB2 (BioGRID) [PMID 29395067]; MIF (BioGRID) [PMID 35271311]; MKRN2 (BioGRID) [PMID 29395067]; MOV10 (BioGRID) [PMID 29395067]; MPHOSPH9 (BioGRID) [PMID 29395067]; NAPA (IntAct) [PMID 28877994]; NAPG (IntAct) [PMID 28877994]; NAT10 (BioGRID) [PMID 28813667]; NBEAL2 (IntAct) [PMID 29187380]; NCOA6 (BioGRID) [PMID 28813667]; NES (BioGRID) [PMID 28813667]; NIN (BioGRID) [PMID 28718761].
TNRC6A interacts with NINL (IntAct/BioGRID) [PMID 26638075, 28718761]; NME7 (BioGRID) [PMID 29395067]; NR2C2 (BioGRID) [PMID 30463901]; NUP155 (BioGRID) [PMID 34079125]; NUP35 (BioGRID) [PMID 32344865]; OBI1 (BioGRID) [PMID 29395067]; ODF2 (IntAct/BioGRID) [PMID 26638075]; OTUD4 (BioGRID) [PMID 29395067]; PABPC1 (IntAct/BioGRID) [PMID 20181956, 21063388, 21984185, 23172285, 28877994]; PAN2 (BioGRID) [PMID 21984185]; PAN3 (IntAct/BioGRID) [PMID 21981923, 29395067]; PATL1 (BioGRID) [PMID 23535175, 29395067]; PCF11 (BioGRID) [PMID 28813667]; PDE2A (BioGRID) [PMID 33087821]; PHF21A (BioGRID) [PMID 34709266]; PHGDH (IntAct) [PMID 28877994]; PHIP (BioGRID) [PMID 31753913]; PICALM (IntAct/BioGRID) [PMID 26496610]; PLEKHA7 (IntAct) [PMID 28877994]; POLR2A (BIND) [PMID 15899964]; PRNP (IntAct/DIP) [PMID 22484317]; PRPH (BioGRID) [PMID 34079125]; PRRC2A (BioGRID) [PMID 29395067]; PRRC2B (BioGRID) [PMID 29395067]; PSPC1 (BioGRID) [PMID 28813667].
TNRC6A interacts with PUM1 (BioGRID) [PMID 29395067]; PXN (BioGRID) [PMID 34079125]; QKI (BioGRID) [PMID 34133714]; R3HDM2 (BioGRID) [PMID 29395067]; RAF1 (IntAct/BioGRID) [PMID 36244648, 37045861]; RB1CC1 (BioGRID) [PMID 34226595]; RBBP5 (BioGRID) [PMID 28813667]; RBCK1 (BioGRID) [PMID 34518544]; RBFOX2 (BioGRID) [PMID 34133714]; RBL2 (BIND) [PMID 15525513]; RBMS1 (BioGRID) [PMID 29395067]; RC3H1 (BioGRID) [PMID 29395067]; RC3H2 (BioGRID) [PMID 29395067]; RNF113A (BioGRID) [PMID 35819319]; RNF31 (BioGRID) [PMID 34518544]; RNF43 (BioGRID) [PMID 34702444]; RPGRIP1L (IntAct/BioGRID) [PMID 26638075, 29395067]; RPN1 (IntAct) [PMID 28877994]; RPRD1B (IntAct) [PMID 28877994]; RPS20 (BioGRID) [PMID 34079125]; RPSA (IntAct) [PMID 28877994]; RRBP1 (IntAct) [PMID 28877994]; RSPRY1 (IntAct) [PMID 28877994]; RYBP (IntAct) [PMID 34316702]; SAFB (IntAct) [PMID 28877994].
TNRC6A interacts with SAMD4A (IntAct) [PMID 36931259]; SASS6 (BioGRID) [PMID 34079125]; SAV1 (IntAct/BioGRID) [PMID 24255178]; SCD (BioGRID) [PMID 28813667]; SCLT1 (BioGRID) [PMID 29395067]; SDC4 (IntAct) [PMID 28877994]; SEC13 (IntAct) [PMID 28877994]; SEC16A (BioGRID) [PMID 29395067]; SEC23A (IntAct) [PMID 28877994]; SEC23B (IntAct/BioGRID) [PMID 28877994, 29395067]; SEC24B (BioGRID) [PMID 29395067]; SEC24C (IntAct) [PMID 28877994]; SEC63 (BioGRID) [PMID 28813667]; SEH1L (IntAct) [PMID 28877994]; SEMA7A (IntAct) [PMID 28877994]; SEPHS1 (IntAct) [PMID 28877994]; SEPTIN2 (IntAct) [PMID 28877994]; SEPTIN7 (IntAct) [PMID 28877994]; SERBP1 (BioGRID) [PMID 34079125]; SERPINH1 (IntAct) [PMID 28877994]; SET (IntAct) [PMID 28877994]; SETD1A (IntAct) [PMID 28877994]; SF1 (IntAct) [PMID 28877994]; SFPQ (IntAct/BioGRID) [PMID 28813667, 28877994]; SGF29 (IntAct) [PMID 28877994].
TNRC6A interacts with SGTA (IntAct) [PMID 28877994]; SH3GL1 (IntAct) [PMID 28877994]; SH3KBP1 (IntAct) [PMID 28877994]; SHARPIN (BioGRID) [PMID 34518544]; SHKBP1 (IntAct) [PMID 28877994]; SIPA1L3 (IntAct) [PMID 28877994]; SLBP (IntAct) [PMID 28877994]; SLC16A11 (IntAct) [PMID 28666119]; SMARCB1 (IntAct/BioGRID) [PMID 27229929]; SMARCD1 (BioGRID) [PMID 28813667]; SMG5 (BioGRID) [PMID 29395067]; SMG7 (BioGRID) [PMID 29395067]; SMN1 (IntAct) [PMID 28877994]; SMN2 (IntAct) [PMID 28877994]; SMTN (IntAct) [PMID 28877994]; SNRNP70 (IntAct) [PMID 28877994]; SNW1 (IntAct) [PMID 28877994]; SNX9 (IntAct) [PMID 28877994]; SORBS1 (IntAct) [PMID 28877994]; SORBS2 (IntAct) [PMID 28877994]; SOX2 (BioGRID) [PMID 34732716]; SP1 (BIND) [PMID 3040262]; SPATA2 (BioGRID) [PMID 29395067]; SPINT1 (IntAct) [PMID 28877994]; SPTAN1 (IntAct) [PMID 28877994].
TNRC6A interacts with SPTBN1 (IntAct) [PMID 28877994]; SQSTM1 (IntAct/BioGRID) [PMID 28877994, 34079125]; SRC (IntAct) [PMID 28877994]; SRRM2 (IntAct) [PMID 28877994]; SRRT (IntAct) [PMID 28877994]; SRSF6 (BioGRID) [PMID 28813667]; SSR1 (IntAct) [PMID 28877994]; SSX2IP (IntAct/BioGRID) [PMID 26638075]; STAU1 (BioGRID) [PMID 36232890]; STIL (BioGRID) [PMID 34079125]; STOML2 (IntAct) [PMID 28877994]; STON2 (IntAct) [PMID 28877994]; STX4 (BioGRID) [PMID 34079125]; SUZ12 (BioGRID) [PMID 27634302]; SYNE3 (BioGRID) [PMID 34079125]; SYNM (BioGRID) [PMID 29395067]; TAF1 (BIND) [PMID 15899964, 15988478]; TAP1 (BioGRID) [PMID 28813667]; TBK1 (BioGRID) [PMID 29395067]; TBKBP1 (BioGRID) [PMID 29395067]; TCHP (BioGRID) [PMID 29395067]; TFAP2A (BIND) [PMID 3040262]; TIPARP (BioGRID) [PMID 35439318]; TJP2 (BioGRID) [PMID 28813667]; TLE3 (BioGRID) [PMID 37689310].
TNRC6A interacts with TNIP2 (IntAct/BioGRID) [PMID 30561431]; TNKS1BP1 (BioGRID) [PMID 28813667, 29395067]; TNPO1 (BioGRID) [PMID 29395067]; TNPO2 (BioGRID) [PMID 29395067]; TNRC6B (BioGRID) [PMID 29395067]; TNRC6C (BioGRID) [PMID 29395067]; TOMM20 (IntAct/BioGRID) [PMID 29568061]; TP53BP1 (BioGRID) [PMID 28813667]; TRIM24 (BioGRID) [PMID 28813667, 35803934]; TRIM37 (BioGRID) [PMID 32908313]; TRIM65 (BioGRID) [PMID 24778252]; TRIM66 (BioGRID) [PMID 31753913]; TRIP11 (BioGRID) [PMID 29395067]; TRIP13 (IntAct/BioGRID) [PMID 25416956]; TXLNG (BioGRID) [PMID 29395067]; TXNL4A (BioGRID) [PMID 34133714]; UBAP2L (BioGRID) [PMID 29395067]; UBC (BioGRID) [PMID 16196087, 23314748]; UBE2I (IntAct) [PMID 20936779]; UBE2O (BioGRID) [PMID 36273042]; UBR5 (BioGRID) [PMID 21726813, 28559278]; UNK (BioGRID) [PMID 29395067]; USP53 (BioGRID) [PMID 35654790]; USP54 (BioGRID) [PMID 29395067]; VASP (BioGRID) [PMID 34079125].
TNRC6A interacts with VIM (BioGRID) [PMID 34079125]; WDR5 (BioGRID) [PMID 28813667]; WNK1 (BioGRID) [PMID 20936779]; YBX1 (BIND) [PMID 15750632]; YTHDF1 (BioGRID) [PMID 29395067]; YTHDF2 (BioGRID) [PMID 29395067]; YTHDF3 (BioGRID) [PMID 29395067]; ZBTB10 (BioGRID) [PMID 30629181]; ZC3H7A (BioGRID) [PMID 29395067, 30995489]; ZC3HAV1 (BioGRID) [PMID 29395067]; ZEB1 (BIND) [PMID 15674322]; ZFP36 (BioGRID) [PMID 29395067]; ZFP36L1 (IntAct) [PMID 36931259]; ZNF24 (BioGRID) [PMID 28813667]; ZYX (BioGRID) [PMID 34079125].